Keipert syndrome
Rattus norvegicus, Alliance of Genome Resources disease annotations

A syndrome characterized by craniofacial and digital abnormalities, mild to severe congenital sensorineural hearing loss, and variable learning difficulties that has material basis in hemizygous mutation in the GPC4 gene on chromosome Xq26.2.

Identifier: DOID:0111842
Synonyms: GPC4-RELATED CONDITION; KPTS; nasodigitoacoustic syndrome
Parent terms: is a X-linked recessive disease; is a syndrome; is a Lower Extremity Deformities, Congenital; is a Deafness
Evidence codes: IEA electronic annotation

Associated genes (1):
- Gpc4 (glypican 4): implicated via orthology, IEA based on GPC4 (Hsa)
